Organism: Homo sapiens
Source: Harmonizome dataset HMDB Metabolites of Enzymes
Set type: metabolite
Association: protein-metabolite associations by manual literature curation
Measurement: association by literature curation

Genes (34):
- APOA1 (apolipoprotein A1)
- APOA4 (apolipoprotein A4)
- APOA5 (apolipoprotein A5)
- APOB (apolipoprotein B)
- APOC3 (apolipoprotein C3)
- APOE (apolipoprotein E)
- CD36 (CD36 molecule (CD36 blood group))
- CEL (carboxyl ester lipase)
- CES1 (carboxylesterase 1)
- CETP (cholesteryl ester transfer protein)
- CPT1A (carnitine palmitoyltransferase 1A)
- CPT1B (carnitine palmitoyltransferase 1B)
- CPT2 (carnitine palmitoyltransferase 2)
- DGAT1 (diacylglycerol O-acyltransferase 1)
- DGAT2 (diacylglycerol O-acyltransferase 2)
- LIPA (lipase A, lysosomal acid type)
- LIPC (lipase C, hepatic type)
- LIPE (lipase E, hormone sensitive type)
- LIPF (lipase F, gastric type)
- LIPG (lipase G, endothelial type)
- LPL (lipoprotein lipase)
- MGLL (monoglyceride lipase)
- MOGAT1 (monoacylglycerol O-acyltransferase 1)
- MOGAT2 (monoacylglycerol O-acyltransferase 2)
- MOGAT3 (monoacylglycerol O-acyltransferase 3)
- MTTP (microsomal triglyceride transfer protein)
- P4HB (prolyl 4-hydroxylase subunit beta)
- PLB1 (phospholipase B1)
- PNLIP (pancreatic lipase)
- PNLIPRP1 (pancreatic lipase related protein 1)
- PNLIPRP2 (pancreatic lipase related protein 2 (gene/pseudogene))
- PNPLA3 (patatin like domain 3, 1-acylglycerol-3-phosphate O-acyltransferase)
- PNPLA4 (patatin like domain 4, phospholipase and triacylglycerol lipase)
- SLC27A1 (solute carrier family 27 member 1)

Set: TG(15:0/22:6(4Z,7Z,10Z,13Z,16Z,19Z)/20:2n6)
Link: http://www.hmdb.ca/metabolites/HMDB43788
